Disease: Gordon Holmes syndrome
Species: Rattus norvegicus
Database: Rat Genome Database disease ontology annotations
Description: An inherited metabolic disorder characterized by progressive cognitive decline, dementia, hypogonadotropic hypogonadism, and variable movement disorders resulting from disordered ubiquitination that has material basis in homozygous or compound heterozygous mutation in the RNF216 gene on chromosome 7p22.1.
Identifier: DOID:0111587
Synonyms: CAHH; cerebellar ataxia and hypogonadotropic hypogonadism; cerebellar ataxia-hypogonadism syndrome; deficiency of luteinizing hormone-releasing hormone with ataxia; GDHS; LHRH deficiency and ataxia
Parent terms: is a autosomal recessive disease; is a cerebellar ataxia; is a hypogonadotropic hypogonadism; is a inherited metabolic disorder
Evidence codes: ISO sequence orthology

Genes annotated directly (2):
- Rnf216 (ring finger protein 216): ISO from CTD; ISO from OMIM; ISO from ClinVar PMID:23656588
- Pnpla6 (patatin like domain 6, lysophospholipase): ISO from ClinVar PMID:25741868
